Organism: Homo sapiens
Source: ChEA3 tissue library, breast
Content: genes co-expressed with the factor in samples of this tissue

Co-expressed genes (300):
ZNF619, ZNF765, ZNF564, ZNF726, ZRANB3, CTD-2245F17.3, METTL6, ZNF283, DDX25, SPATA6L, ZNF761, ZNF850, TYW5, GRM7, PTGR2, RAD9B, ZNF716, ZNF766, ZNF624, MGAT4C, THAP6, CFAP418, ZNF480, ZNF630, DNAI4,
MDS2, KLHL28, ZNF396, CRPPA, ZNF525, DNAL1, ZNF836, SLC25A30, ZNF225, ZNF675, CLLU1, ZNF714, ZNF684, NMNAT1, GVQW1, ZFP14, ZNF429, ALG11, ST18, DENND2C, RAB33B, CCNB3P1, PACRGL, ZNF253, RP11-169L17.3,
ZNF383, KRABD5, ZNF430, GALR1, OR7D2, MEIOC, IDO2, TPTE2P2, BMPR1A, AKAP5, ZNF669, ABRAXAS1, PAAF1, MYO16, PAPOLG, ZNF639, ZNF876P, ZNF483, DTWD2, PRDM14, FAM227B, THUMPD1, FAM153B, UBE2Q2P2, ASPA,
CCDC158, AP005901.1, DELEC1, CDH7, ALG10B, NUBPL, ZNF701, KATNAL2, TPM3P9, AP4S1, USP46, ZNF566, MTFMT, INPP5B, MPZL3, KLRK1, XKR9, GEMIN6, AC136289.1, UQCRHL, LEKR1, ZNF440, ZNF14, ZNF551, RP11-9J18.1,
CREG2, TAC4, SLC26A8, PRR19, MTO1, OLA1P3, HYKK, SCAI, GTF2IP7, ACBD7, RP11-124D2.7, CA5B, ZNF567, EFCAB11, ZYG11A, RP11-111M22.2, PRKCH, PIGP, METTL2B, KCTD18, NPAP1, CA5A, MCF2L2, ZNF28, EYS,
TMEM236, LHFPL5, ZNF594, ZNF681, ZNF780A, TARS3, LRRC57, ZNF549, ZNF774, CYB5R5, WDR17, ZNF674, C8orf34, NPFFR1, LCA5L, ANKRD45, KSR2, PGBD2, ABHD18, UNC13C, ZNF329, ATF7IP2, AGBL4, ZNF556, LPO,
SNX18P3, ATP6V0A2, ZNF713, ZNF277, ZNF554, CD300LD, DLEU1, ZNF708, SSBP2, CHP2, ZNF829, BNIP3P28, HSD17B2, ZNF250, PANK1, USP37, ZNF200, PPP5D1P, ZNF891, RP11-307A17.2, PUS7L, TMC2, SLC16A10, AC093642.5, SLC33A1,
EIF4E, ETF1P2, IRAK1BP1, ZNF519, HYAL4, ZNF583, CEP76, MORN3, RP11-231P20.2, HAP1, ZNF563, FGGY, FGF13, WDR5B, RXYLT1, ANKRD42, GCNA, NLRP12, C2orf92, PCDHA10, LRTOMT, DUSP28, TMEM266, INO80C, RP11-58E21.1,
ZNF233, B3GALNT2, MBD5, FOXL2NB, CCDC30, SPATS2, SENP8, CRTAM, AGBL1, SEC22A, DPH6, AICDA, AC110926.4, RP1-296G17.3, ZNF492, ZNF793, TPH2, DRAXIN, PSPN, DBR1, ZNHIT3, ZNF724, KBTBD12, CCDC125, PEX13,
ABHD1, WDR31, ZNF665, ZFP30, ATP1A4, XRCC2, SLC24A4, GTPBP10, CTB-134H23.3, SLC14A2, TTC5, XPNPEP3, ZNF124, SMIM31, NME6, CCL16, GADL1, RSPH10B, CCDC90B, CIBAR1P2, SLC4A5, CCDC150, LEPROTL1, C2orf81, RP11-480I12.9,
KCNG4, GPALPP1, PITPNC1, TMEM67, PRDM7, KCNJ5, ZNF615, RP11-2I17.1, LDHAL6CP, ZNF19, TMEM116, TMEM192, WDR89, LINC00680, KIF6, ZNF772, SEC14L6, RP11-176H8.1, PCDH15, CCDC122, ZNF234, CFAP92, LASP1NB, EXD1, HTN1,
AC156455.2, RP11-113D6.10, TCEANC2, RPS6KA5, ZNF490, CCDC38, BCL2L15, SERF1A, DCC, CCDC171, ZNF257, ZNF321P, SERPINA10, VSIG1, CTD-2311M21.2, SLC27A5, KLRD1, HINFP, LINC02210, ZNF530, RP11-455G16.1, ZNF611, CYB5R4, TMEM169, ZNF100

Transcription factor: ZNF616 (zinc finger protein 616)
